Organism: Drosophila melanogaster
Source: GTRD 18.06
Method: at least one ChIP-seq meta-cluster of the factor in the promoter, -1000 to +100 bp from the transcription start site

Bound genes (37):
- Ac78C (Adenylyl cyclase 78C)
- Argk1 (Arginine kinase 1)
- AsnS (Asparagine synthetase)
- asRNA:CR45868 (antisense RNA:CR45868)
- bbx (bobby sox)
- bip1 (bip1)
- Cad96Cb (Cadherin 96Cb)
- CG13390 (uncharacterized protein)
- CG17294 (uncharacterized protein)
- CG32772 (uncharacterized protein)
- CG43658 (uncharacterized protein)
- CG7220 (uncharacterized protein)
- CG7849 (uncharacterized protein)
- CG8079 (uncharacterized protein)
- chb (chromosome bows)
- dnc (dunce)
- Dpit47 (DNA polymerase interacting tpr containing protein of 47kD)
- FBgn0019643
- Fer1HCH (Ferritin 1 heavy chain homologue)
- Fer2LCH (Ferritin 2 light chain homologue)
- Fkbp14 (FK506-binding protein 14)
- for (foraging)
- Hers (Histone gene-specific Epigenetic Repressor in late S phase)
- jigr1 (jing interacting gene regulatory 1)
- l(1)G0320 (lethal (1) G0320)
- l(2)k09848 (lethal (2) k09848)
- lncRNA:CR44619 (long non-coding RNA:CR44619)
- lncRNA:CR44893 (long non-coding RNA:CR44893)
- Lon (Lon protease)
- mRpL41 (mitochondrial ribosomal protein L41)
- P5CDh1 (delta-1-Pyrroline-5-carboxylate dehydrogenase 1)
- PIG-F (Phosphatidylinositol glycan anchor biosynthesis class F)
- REPTOR (Repressed by TOR)
- RpS28b (Ribosomal protein S28b)
- sgg (shaggy)
- tin (tinman)
- Tina-1 (Troponin C-akin-1)

Factor: hay (haywire)
